Organism: Homo sapiens
Source: Probes & Drugs

Targets (9):
- LEF: biochemical pActivity 5.4
- OPRD1 (opioid receptor delta 1): biochemical pActivity 7.31
- OPRM1 (opioid receptor mu 1): biochemical pActivity 6.52
- ALOX12 (arachidonate 12-lipoxygenase, 12S type): biochemical pActivity 4.4
- TP53 (tumor protein p53): biochemical pActivity 4.5
- RORC (RAR related orphan receptor C): biochemical pActivity 4.45
- CYP1A2 (cytochrome P450 family 1 subfamily A member 2): biochemical pActivity 4.8
- CYP2D6 (cytochrome P450 family 2 subfamily D member 6 (gene/pseudogene)): biochemical pActivity 5.1
- CYP3A4 (cytochrome P450 family 3 subfamily A member 4): biochemical pActivity 4.6

Compound: FIT
